Transcription factor: Nkx2-1 (NK2 homeobox 1) (part 1 of 2)
Species: Mus musculus
Database: TFLink, small- and large-scale evidence

Targets (6020):
Bcor, Scnn1a, Ube2b, Dtd1, Kctd3, Arfip1, Dbt, Plk3, Otub1, Tpcn1, Chst12, Rrp1b, Rplp0, Ccdc97, Riox2, Naa25, Rab43, Kctd12, Ric3, Cmya5, Tpi1, Smurf2, Fuz, Rassf1, Acacb,
Srl, Foxo4, Mrpl18, Pex5, Septin10, Mfap1a, Ptprk, Bola1, Micos13, Cyp2j9, Srsf5, Tmem116, Chchd5, Ypel5, Kcnn3, Nfia, Mtmr2, Dag1, Chrac1, Phka2, Dnhd1, Myct1, Pde1b, Fyb1, Cyb5a,
Ncstn, Fuca2, Atp6v1c2, Ercc1, Nudt9, Wipf1, Kdm5a, Antxr2, Rras, Rad17, Dazap1, Zfp367, Cox7a2, Orm1, Asxl1, Traf1, S100a1, Fam111a, Tufm, Mief1, Sipa1l3, Gcfc2, Hmgxb3, Fam53a, Ppm1h,
Grk6, Tcf12, Fam178b, Eif2ak4, Rnf144b, Itpka, Tmem59, Zbtb20, Prpf40b, Wdsub1, Rnf149, Lrp12, Tmem184a, Txndc16, Rab1a, Rab11b, Fam168a, Kdm3a, Myom3, Zfp408, Pafah1b1, Aldoc, Zbtb8os, Cops8, Gatd1,
Eif2b5, Birc6, Gcsh, Herc6, Golga1, Sertad2, Gnai2, Cdca8, Zbtb48, Polr2l, Hint3, Pacc1, Aldh9a1, Utp6, 9530068E07Rik, Izumo4, Il1rl2, Rusf1, Tmed7, Pir, Crtc2, Fetub, Glod4, Myo1h, Washc2,
Pspc1, Uqcrh, Ttc21b, Sat1, Gdnf, Exosc1, Apaf1, Ccdc17, Arv1, Eif3j1, Fh1, Abca7, Creg1, Tcp1, Atf6, Ushbp1, Sirt2, Oard1, Cnot10, Sgms1, Arsk, Pim2, Sftpd, Rnpc3, Wdfy1,
Slc12a9, Ripk2, Ecsit, Plscr2, Ankef1, Ubald2, Fcna, Pitpnm3, Borcs8, Tnfrsf1a, Trim21, Gtf2b, Krt18, Inpp5f, Ift172, Hspb8, Ncapg, Rgcc, Cep41, Gne, Pdpk1, Sec31a, Slc24a3, Scd2, Pkia,
1810024B03Rik, Irf2bp1, Mrps7, Fam167a, Xxylt1, Ppfia1, Ssh3, Gfm1, Mob3a, Slc44a2, Babam2, Rdh1, Uspl1, Slc25a25, Pou2f1, Klhl38, Pip5k1c, Tdrd3, Foxj2, Galnt18, Psmb5, Zbtb3, Actn3, Dcaf11, Ttf1,
Arl6ip6, Zfp442, Cdc6, H2bc18, Rab4b, Nbas, Mzf1, Susd2, Ldha, Telo2, Bap1, Tbc1d10a, Cdk5rap1, Acot8, Puf60, Srsf10, Atg2a, Gnl3, Ptges3l, Atp2b2, Mcf2l, Enho, Ankzf1, Vezt, Nptn,
Scgb1c1, Vcl, Bop1, Cenpo, Chi3l1, Nedd8, Txndc17, Commd5, Ubxn4, Suclg2, Ptger1, Clint1, Zan, Hspbp1, Top2a, Gspt1, P4ha2, Camk2b, Tut7, Zscan25, Phf5a, Enoph1, Zfp708, Rps21, Kif13a,
Sp3, Ifnar1, Qki, Ghdc, Arl5b, Rps24, Ralb, Chp1, Gusb, Rhpn1, Zfp879, Limk2, Creld1, Zfp457, Ctnnb1, Rnf186, Mfap3, Mt1, Mesd, Usp20, Zfp219, Mrpl52, Tbc1d8, Rnf2, Mapk1,
Zhx1, Id2, Vcf2, Dnajc5, Rrm1, Rab20, Pik3ca, Hoga1, D2hgdh, Zfp513, Rprd1a, H2ac13, Kctd14, Fem1c, E030030I06Rik, Atg16l2, Oxsr1, Rbis, Mmab, Safb, Abhd13, Rnaseh2a, Ctsh, Hat1, Nkd1,
Tacc3, Elac2, Prkci, Morc3, Mphosph9, Zfp65, Ybx3, Atp6v1b2, Catsperg1, Knl1, Pacsin3, Tedc1, Sdccag8, Mutyh, Bri3, Trim2, Dda1, Epc2, Tmx4, Garem1, Orc3, Trim56, Polr2a, Ss18l2, Slc31a2,
Cfap57, Selenow, Zbtb5, Dnajc9, Zfp961, Cks1b, Phf11, Mcm3, Rbak, Napb, Mkks, Brk1, Unc13d, Rffl, Gadd45b, Atp5f1d, Ints6, Phykpl, Dmkn, Gatad2b, Gbp5, Akip1, Paox, Snx24, Nrbp1,
Gtf2f2, Zfp791, Dstyk, Stag1, Mpp2, Scd1, Ptgr2, Pex16, Hnrnpul2, Pold3, Ralgps2, Nufip2, Tmem135, Szrd1, Vangl2, Eif4g1, Tcea3, Vdac3, Gemin4, 1700010I14Rik, Rapgef2, Pak5, Ckmt1, Cltc, Jmjd6,
Acp1, Surf4, Zc3h11a, Ythdf2, Tcirg1, Ankrd24, Ercc3, Pigm, Nectin2, Selenok, Hmces, Creb1, Chpt1, Atp5mg, Nsun4, Xpnpep1, Synpo, Ing5, Atg7, Cox7c, Ptcd1, Spty2d1, Trak2, Cops2, Fnip1,
Dnajc15, Ccdc88c, Pld1, Map4, Tmem208, Lancl1, Rasa4, Cul9, Uvrag, Chek2, Pabpc1, Sp1, Sema4c, Pjvk, Sult2b1, Slc38a2, Nmd3, Jade2, Gm21983, Grpel1, Pip5kl1, Thap7, Pkib, Slc35f6, Tmem129,
Nup155, Coq8b, Lrrc61, Slc44a3, P4hb, Vps25, Cenpf, Rpl13, Kiaa0895, Dhx9, Slc25a36, Irx2, Cox16, Itgb4, Timm17a, Rgs9bp, Lamb3, Cwc15, Slc72a1, Psat1, Wif1, Cep57, Ip6k1, Polr1d, Skida1,
Prickle2, Rab11a, Fam185a, Gramd1c, Tasp1, Ggnbp2, Dctpp1, Pds5b, Bud31, Sftpb, Tmem11, Malt1, Atic, Nfatc2ip, Edar, Neu2, Psmb7, Cpt1a, Syncrip, Snrpa, Gsk3a, Rab14, Haus5, Fra10ac1, Cab39l,
Tpd52l2, Prickle4, Ralgapb, Ptpn1, Setdb2, Hsf4, Fan1, Mpz, Zfp661, Ciao2b, Icmt, Ythdf1, Cd74, Nol8, Swsap1, Ccdc162, 4930519P11Rik, Mtres1, Leprot, Hps3, Ninl, Mctp1, Shld1, Angel1, Prmt2,
Mapkbp1, Hemk1, Rsbn1, Kcnab3, Rab30, Egf, Adamtsl1, Il1rap, Elmod3, Epg5, Nfx1, Hrct1, Nat8f1, Maff, Akr1b1, Mboat1, Fam222b, Polk, Borcs7, Elapor1, Zfp51, Copg1, Cdk9, Grhl2, Acyp1,
Tmem143, Mettl21a, Nlk, Rap1gap2, Plin3, Dpep2, St3gal3, Ing4, Ssc4d, Nae1, Tcta, Nxt1, Rexo1, Nod1, Mrpl28, Slc26a11, Myh14, Irgq, Arhgap26, Mettl4, Ppp1r16a, Gm11175, Noxo1, Avpi1, Sh3yl1,
Trmt1, Siah1a, Mdh1, Stk40, Wdr4, Fbxo28, Lrrc56, Rundc3a, Rpl18, Traf4, Akirin1, Ccdc117, Dnaaf5, Il6st, Snrnp35, Them4, Dhx38, Slc66a2, Adss2, Vma22, Tmem125, Raf1, Zfp503, Cdca2, Sox11,
Ano2, Mgat4c, Guk1, Tada2b, Peli1, Tecr, Mxd4, Rbm4b, Urah, Rpp14, Mrpl21, Tox4, Gapdh, Fbxo5, Srebf1, Ndufb4, Map3k3, Kifc2, Dynll1, Dtx4, Timcc, Pabpc4, Fez1, Dgat1, Magi3,
Nat10, Ube2e1, Sem1, Cox6a2, Farsa, Thtpa, Grb2, Cog8, Pum2, Lhfpl2, Cux2, Ell, Col23a1, Spata6, Chchd6, Mgat5, Prorp, Atg4b, Cops5, Phlda2, Eva1c, Tgm7, Mtg1, Srp9, Rnf26,
Mef2b, Tnfrsf21, Tmem79, Hspb9, Aldh2, Ap3m2, Fdxacb1, Kmt5a, Dnaaf19, Mob3c, Dlc1, Rbm7, Haus6, Glrx2, Retsat, Spink5, Tbc1d23, Slmap, Snx7, Thnsl1, Pafah1b2, Pacsin2, Zfp696, Bbc3, Zfp169,
Stub1, Ube2u, Yif1b, Lrba, Ubqln2, Inpp4b, Ncoa2, Zfp958, Hdac4, Cers6, Shcbp1, Tlcd1, Qrich1, Kyat3, Phldb2, Myh9, Mia2, Lrriq3, 4930523C07Rik, Tiparp, Zswim6, Mrpl55, Zbtb7a, Rasa3, Aldh6a1,
Rpl13a, Chtop, Arhgap33, Apbb3, Zfp36l2, Nectin3, Dop1b, Scgb3a2, Wfdc2, Mlycd, Zfp846, Ccdc86, Tuba1b, Atg13, Higd2a, Dhrs11, Trp53inp2, Gdap2, Ndufb5, Scfd2, Hnrnpk, Plekhg5, Serpinb6a, Gm9945, Wnt7b,
Creb5, Mpnd, Zdhhc20, Pcid2, Acot11, Mmp11, Lcp1, Map3k21, Per2, Ppcs, Ttc9c, Slc35h1, Hnrnpf, Tjp3, Rasd1, Atpsckmt, Rbbp7, Uqcrb, Nek1, Pdp1, Ebag9, Pacrg, Glis3, Bambi, Lypla2,
Yrdc, Taok1, Smim26, Rusc2, Gm9903, Chchd4, Wscd1, Thumpd3, Nup153, Stx3, Igsf5, Preb, Orc5, BC025920, Zbtb26, Fto, Mpp3, Sec61g, Suv39h1, Xrcc5, Mindy1, Uvssa, Usp1, Plpp6, Pgghg,
Agpat4, Armc10, Garnl3, Arnt, Clic4, Dnajb11, Rpn2, Phb1, Myo1e, Set, Trpm7, Rtn4rl1, Cdkn2b, Pex7, Kif2a, Kng2, Sf3b6, Cdc40, Srebf2, Dhx30, Wdr76, Pctp, Rxfp4, Slc12a7, Susd6,
Sel1l, Tgm2, Trir, Stard3nl, Ensa, Ncald, Amer1, Ints2, Lig3, Zfp212, Cnot3, Pold2, Hkdc1, Vars2, Sh2b1, Zfp334, Acaca, Hip1, Tstd2, Odad3, Mob3b, Slc27a4, AW146154, Trmt10b, Actr3,
Capzb, Cfap36, Carnmt1, Sfxn5, Arid1a, Shb, Tspan8, Cul3, Apbb2, Cdk5rap2, Cadm1, Ppp2r5a, Ddx39a, Bcl9, Pdia3, Rpl10, Dusp5, Mmp9, Dclre1a, Wdr75, Fbxo33, Dnajb13, Sowahb, Nudt19, Lamp3,
Alad, Ccdc146, Dnai7, Zfp975, Tspo, Abca1, Stau1, Orai3, Polr3g, Trf, Stambp, Rpl37, Mdfic, Gpx1, Ogdh, Tmem82, Herpud1, Brdt, Emc2, Zmat1, Phrf1, Abhd17a, Kirrel1, Frat1, Peds1,
P2rx4, Mettl22, Chd2, Dck, Slc22a4, Katna1, Lrrc8c, Crlf3, Sigmar1, H3c1, Serpind1, Srrt, Nucb2, Ctsc, Tsr1, Calm1, Fis1, Zfp101, Smg6, Rgs19, Lmna, Nudt16, Zdhhc24, Ppp1r1a, Hs3st1,
Got1, Sun1, Bnipl, Hapln2, Mapre2, Pkdcc, Limch1, Sec63, 4933427D14Rik, Gpatch2l, Npr1, Bcl2a1c, Chmp1b2, C2cd2l, Adamts5, Fanci, Itpk1, Tmem140, Ttc39b, Kctd13, Gid8, H2-T22, Natd1, Ppp1cb, Med12,
Slc38a12, Arf5, Atpaf2, Mfap1b, Lztr1, Med16, Sirt3, Snx4, Golph3l, Iqgap1, Shprh, Cnst, Dmxl1, Thyn1, Pdcl3, Igsf6, Eps15, Magix, Capn2, Elp6, Sec22b, Igbp1b, Bcl2l2, Wdr43, Ppfibp2,
Rassf10, Carmil1, Pcsk4, Jpt2, Pbld1, St7l, Pcca, Tsr3, Calm2, Sh3pxd2a, Atg16l1, Cln3, Sh3bp2, Myo5c, Tipin, Pls3, Rxylt1, Bicdl1, Stk39, Ifi30, Evi5l, 2010315B03Rik, Ghr, Tars1, Pcmtd2,
Nfib, Gphn, Uqcr11, Zbtb44, Fzd4, Zfp764l1, Ccdc6, Nmrk1, Arb2a, Abraxas2, Coa5, Wdr45, Tmem144, Klhl7, Mia, Maco1, Rilp, Pex3, Retnla, Rps16, Atr, Pdk3, Polr1b, Arih1, Tomm40,
Sod2, Ankrd13c, Zfp1008, Abtb3, Tmx2, Esrra, Dtd2, Cnksr3, Sirt1, Ddi2, Cenpi, Ddx10, Atp6v1h, Mib1, Atxn7l1, Nfkbid, Arsg, Zfp146, Dhx16, Grcc10, Orc1, Anapc10, Rab40c, Stn1, Pck2,
Dnpep, Cage1, Bcap31, Icam4, Mettl9, Ctsl, Wdr89, Phf8, Atf4, Utp18, Txnrd1, Ing1, Bcl7b, Rbm27, Palb2, Gdf9, Hnrnph1, Psmd1, Pnn, Pex1, Ulk4, Cmc2, Bclaf1, Zfp397, Cep290,
Mrps22, Arhgef11, Ptcd2, Wdr7, Skap2, Yipf6, Megf8, Scp2, Bmp4, Snx1, Ndufb6, Trim34a, Mettl8, Mtmr10, Epm2aip1, Drc10, Nrros, Cyba, Nfya, Cdk2ap1, Ankrd9, Taf1c, Mrps2, Cfap52, Nudt7,
Paqr7, Tmem147, Dguok, Plekhg2, Bpnt1, Rarg, Fxr2, Ppp1r21, Tbx3, Mrpl45, Flii, Mpst, Rsf1, Gtf2h5, Nusap1, Tnfaip8l3, Prkcsh, Nisch, Psmc5, Gm20422, Gm10644, Nr4a1, Fam131a, Nfu1, Sh3d19,
Irf2, Stmn2, Apba3, Bbs10, Slc38a7, Rps27a, Arfip2, Osbpl5, Sftpa1, Rpl22, Tst, Abhd18, Exoc7, Cnnm2, Vcp, Csgalnact2, Avl9, Smg1, Ppp4r4, Nf1, Pms2, Morc2a, Wwp1, Ptpre, Nrde2,
Etv6, Kantr, Mrpl17, Fbxw7, Cmas, Ubl7, Ints10, A630001G21Rik, Mrpl33, Nr3c2, Invs, Rpl17, Inpp5a, Osbpl1a, Nab1, Pdss1, Dnajb12, H2bc4, Tm9sf2, Mccc1, Slc38a9, Wnk1, Klhl26, Eef1g, Slc39a9,
Shoc2, Acadm, Phkg2, Zyx, Poc5, Fga, Tnfrsf23, Nemp2, Trim35, Xab2, AI182371, Zw10, Hyls1, Irs2, Pank3, Tmem216, Fkbp2, Dnajc17, Lbh, Mapk3, Dut, Mycbp, Rab11fip5, Sowahc, Cebpa,
Gprasp3, Ubl3, Mapk1ip1, Gm42688, Pigyl, Tbc1d9b, S100a4, Tspan15, C4bp, Pcdh9, Pcgf3, Akr1e1, Cep95, Adamts15, Desi2, Pdgfa, Adora2b, Tm6sf2, Nat2, Ano10, Rbx1, Ndufb2, Arl6ip1, Clk4, Cat,
Ubqln1, Plxna3, Foxp2, Thap4, Ift54, Slc25a19, Foxred1, Sik3, Rbmxl1, Nudt2, Smarcd3, Leng9, Tgfb2, Prop1, Magi2, Akap6, Bend5, Pbx3, Fosl2, Myl12a, Rps7, Tigd5, Dock1, Pradc1, Lhfpl7,
Khsrp, Mtx3, Prss8, Qtgal, Exosc2, Tmem64, Lrig1, Wdr81, Stxbp4, Fkbp15, Dnajc4, Heatr5b, Slc45a4, Dohh, Kcnk2, Acss1, Chia1, Parp6, Arhgap21, Il18r1, Ino80e, Cd151, Tab1, Btg3, Zranb2,
Dcaf17, Gm5617, Pax6, Med25, Dapk3, Lin37, Cdyl, Fam220a, Dad1, Pard3, Bptf, Satb2, B3gnt8, Pin4, Pgm1, Senp3, Cox14, Taf1, Ldhb, Pfkfb2, Aifm1, 2200002D01Rik, Psen2, Dhrs9, Psmb3,
Tmed2, Ccdc9b, 9430015G10Rik, Rbbp5, D8Ertd738e, Ubn2, Gpatch3, C1galt1, Pmm2, Ccm2, Ldb1, Nup54, Nme1, Stk35, Ptp4a3, Zfp664, Wipf3, Slc10a7, Tgif1, Hpdl, Dnajc13, Kntc1, Rnf111, Lzts2, Akr1a1,
Kcne3, Engase, Tor1b, Ints12, Habp4, Cnp, Tfcp2, Gsr, Hsp90aa1, Pigu, Atp5mf, Zfp24, Marchf7, Skp2, Ube2l6, Mrpl44, Pabpn1, Thsd4, Ccdc159, Zbtb45, Furin, Gm29094, Exd1, Ccdc92, Ppia,
Prss48, Dusp16, Wdr6, Selenoo, Alas1, Ttll10, Bnip3l, Pfkfb4, Dcakd, Dnal4, Pold1, Socs1, Vps26a, Rpl35a, Srgap2, Mrpl38, Tbccd1, Pym1, Trappc8, Ap5s1, Bcl3, Ergic3, Zfp148, Tpmt, Cttnbp2nl,
Prrc2c, Txn2, Nlrx1, Cdr2, Pinx1, Slc25a35, Plrg1, Chst7, Ppp1r12b, Uba1, Tmem63a, Tfe3, Aktip, Dimt1, 2310057M21Rik, Tjp2, Rpa3, Rala, Card19, Spr, Zfp777, Sephs2, Acap2, Ercc6l, Bmp5,
Uqcc5, Eci2, Scamp1, Fzd1, Git1, Zswim4, Ubr7, Atg10, Nr1d1, Rad51b, Gnl2, Prdm4, Zfp322a, Clptm1, Actr10, Sart1, Paxx, Epb41l2, Tbc1d1, Dusp28, Arhgef1, Flywch1, Chaf1a, Cfap300, Hps5,
Srrm2, Fbxw11, Dock4, Sh3gl1, Slc35a5, Fbxo31, Slu7, Gm21992, Gm6034, Zfp532, Mospd3, Skic3, Spag5, Plcxd2, Slc25a51, Vps4a, Dusp6, Kremen1, Ppp6c, Cd27, Mcts1, Rtp4, Gstt4, Josd2, Itsn1,
Hunk, Ctdspl, Traip, Smad7, Usp36, Ikzf5, Tgfb1i1, Exo5, Mbd4, Usp19, Rgs6, Raver1, Aldh1l2, Ginm1, Fam89b, Rpl41, Aloxe3, Slc16a14, Psme3ip1, Slc25a28, Ncoa4, Isoc2b, Slc35c1, Atg12, Ly6e,
Tdrp, Tlcd2, Fbxo15, Mfge8, Nelfb, Dnaaf1, Cul5, Glt28d2, Sdc2, Ephb6, Slc9a6, Tpp2, Elf5, Cbl, A930004D18Rik, Baz2b, Hnrnpab, Pmm1, Taf7, Zfp184, Tmem80, Hap1, Fkbp11, Ints9, Mier1,
Cyp4f17, Cnih1, Trmt61a, Afg3l2, Zfp207, Tmt1a, Oip5, Nt5c3, Rab27b, Zfp329, Setbp1, Zfp689, Gpatch11, Hexd, Ciao2a, Rassf2, Ptgs2, Hacl2, Itpr3, Rrbp1, Lix1, Adck5, Khk, Ifit3b, Mfsd2a,
Fam13a, Arid1b, Hyal2, Slc26a2, Plekhj1, Nipsnap1, 9130213A22Rik, Cxcl10, Slc13a3, Cblc, Ptrhd1, Esrp2, Aamdc, Ell2, Mtch1, Esd, Arhgap20, Zfp180, Ist1, Lsm3, Lrif1, Dennd10, Ak1, Tmem94, Fut8,
Serp1, Upf2, Ddx20, Lins1, Pde4dip, Sec14l1, Plag1, Rab4a, Zmpste24, Dnph1, Timm22, Pdgfb, Krt8, Eif2b3, Adamts6, Fnip2, Tef, Epb41l5, Fundc1, Caml, Zscan2, Tes, Mef2a, Tmtc4, Adipor1,
Tpsab1, Rpl7, Fbxl9, Hspa9, Yy1, Maf, Fdx1, Elovl1, Spg7, Paf1, Ctnnbl1, Eif2b1, Mccc2, Tmub2, Sel1l3, Osgep, Rab6b, Ajuba, Gmfb, Slc25a4, Ppp4c, Elavl2, Gse1, Spred1, Pgap2,
Ext1, Amotl2, Cct3, Kiaa0100, Mrpl2, Smarca4, Krtap17-1, Ero1b, Mpc2, Rac2, Blvrb, Golga3, Yipf4, Riok3, Slx1b, Rmp64, Armc6, Sucla2, Gm15737, Best1, Mecp2, Fbxl19, Sdcbp, Slc17a2, Mmadhc,
Cdh1, Pot1a, Larp4, Kif3a, H4c1, Rabgap1l, Fggy, Pkp2, Nudcd3, Hspe1, Rhog, Snrpe, Pag1, Slc68a2, Hscb, Ncoa5, Pdha1, Spats2, Ppat, Xpc, Mex3b, Mtx2, Tsc22d3, Med27, Upp2,
Dnm1l, E2f6, Igf2bp2, Vps8, Zfat, Kmt5c, Gmps, Kctd10, Chchd7, Clcn6, Oser1, Itga2b, L3mbtl3, Tamalin, Metap2, Ssr3, Wdr5, Mrm1, Cdk19, Mex3c, Hrob, Med20, Ndufv1, Mpv17l2, Arrdc1,
Abca4, Ocel1, Clpp, Hp, Elf1, Pes1, Mapk12, Bivm, Tbc1d32, Lpar4, Enkd1, Samd1, Lfng, Elk4, Cyp2u1, Amz2, Kdm8, Ctu1, Far1, Lyst, Gamt, Zfand6, Rnft1, Syt3, Plekhh2,
Erich1, Dhrs1, Srrm1, Tent5b, Gm10941, Plin1, Zfp617, Suclg1, Orc6, Pde7a, Wdr45b, Decr2, Cbarp, Smpdl3b, Adsl, Ccdc163, Trim13, Gabarapl2, Alkbh6, Numb, Med22, Dnase1l1, Mtrf1l, Slc24a4, Uros,
Mafb, 1700069L16Rik, Acox2, Vrk2, Celsr1, Zfp39, Pwwp2a, Mtrex, Il1r1, Itih1, Maf1, Grk4, Lrrc27, Glb1l, A730061H03Rik, Gtf3c4, Dip2a, Maea, Psmc3ip, Dennd2c, Mid1ip1, Cdc25c, Kcnh2, N4bp2l2, Rraga,
Lrrk1, Tmprss2, Rrm2b, Mob2, Etnk1, Gdpd2, Gorab, Pcmt1, F7, Hmbs, Fbxo45, Mbnl2, Top2b, Tctn3, Zmynd12, Map7d1, Lrig2, Negr1, Adcy7, 2610028H24Rik, Rps19, Coro1c, Gucd1, Tinag, Cry2,
C6, Mus81, Gfod1, Cpsf4, Ccdc85c, Ccdc38, Abtb1, Zbtb14, Ddx47, Trnt1, Cdv3, H2ac11, Prag1, Snx27, Ptafr, Rnf224, Lrrc59, Epha4, Eif1a, Pkn3, Cmtr2, Decr1, Pus7, Nudt8, Lzts1,
Ralgapa2, Abca8b, Pcbp3, Gpaa1, Cndp2, Dennd6b, Tmem219, Bcl6, Hsf2, Bcl7c, Mtf1, Hcls1, Zfp706, Sh3rf2, Ovca2, Pde12, Cyb5b, Tmem170, Zbtb6, Eif5, Mgat4b, Dynlt3, Tdrd7, Ptpn23, Dcpp3,
Bbx, Cdc34, Hras, Paqr3, Phlpp1, Paqr4, Ankra2, Ilf3, Zcchc7, Psmd9, Pafah2, Ap1s2, Gm815, Hes6, Map9, Ezh2, Cdk20, Camta1, Mrpl36, Ltbr, Acadsb, Atg2b, Cabcoco1, Mrps30, Prpf38b,
Cldn3, Nr4a3, Hmg20b, Nrxn3, Slc1a5, Cyb561, Ctc1, Gatad2a, Parp16, Zmym4, Prkag1, Trim44, Gm20390, Stx16, Ccdc85a, Trappc11, Lrcol1, Thoc1, Siva1, Proz, Adgrf5, Osbpl10, Hspb1, Mark2, Trip4,
Eif3d, Yae1d1, Gpatch4, Plxnb2, Fam76b, Tkt, Lpp, Stimate, Shh, Plekhb1, Golph3, Galt, Ttc36, Rdh14, Mtmr12, Smu1, Bcs1l, Litaf, 6030469F06Rik, Ppp1r15b, Gorasp2, Asnsd1, Rgs16, Bet1l, Chka,
Rsph3b, Cox15, Tyw5, Brpf1, Clspn, Fbxl5, Rbm39, Tma7, Eif4a2, Timeless, Ube3a, Dlg1, Msrb2, Rorc, Exosc7, Cse1l, Ints3, Gpn2, Spag9, Fras1, 4930524J08Rik, Hnrnpd, Chmp4c, Dpy19l4, Zfp446,
Tbkbp1, Sema6a, Kat6b, Med24, Zfp346, Dido1, Serinc5, Gm9978, Ppm1a, Sipa1l1, H2ac6, Usp46, Adprhl1, Foxn2, Capn1, Tbcel, Nampt, Psme1, Trp53bp2, Mif4gd, Lrrc23, Zmat4, C2cd3, Banp, Cdin1,
Cdc42se1, Rbm42, Txnip, Atp10d, Egln2, Cand2, Rrp1, Psmg4, Dynlt1, Pnisr, Foxn3, Zfp821, Ndufa8, Pum3, Zfp128, Ndfip1, Plin2, Sftpc, Sdf2l1, Ap1g1, Ptpn13, Mab21l3, Dyrk1b, Ppm1k, Ccn1,
Rragd, Wrap53, Rmdn1, Trit1, Cntd1, Cep295, Pkn2, Zfp46, Alkbh5, Dhcr7, Xiap, Tns1, Dcun1d3, Tmem245, Prelp, Ganc, Top1, Rplp2, Tubgcp5, Apoc4, Zbtb40, Nop14, Arhgap45, Amdhd1, Mrtfa,
Dnaaf2, Krtap1-5, Tmem51, Sf3a2, Cacnb1, Cap1, Tshr, Cars1, Fastkd1, Slc41a1, Cars2, Ccng2, Sbf2, Golga7, Ppp1r13l, Gpsm1, Ddb1, 4933406P04Rik, Man2a1, Slc61a1, Snx25, Tigd3, Flrt3, Cyhr1, Cideb,
Unc50, Senp8, Cyb5r3, Srd5a3, Marchf3, Tent5a, Dexi, Rfx3, Trappc6a, Gm5444, Plk2, Gde1, Plppr2, Pld3, Sik1, Plekhm2, Aamp, Col6a1, Arhgef17, Myocd, Ntn5, Mki67, Btrc, Gstm1, Rasl11a,
Cldn12, Sugp1, Scmh1, Inpp5k, Pa2g4, Cacng2, Golt1b, Ccdc77, Rbl2, Csnk1g1, Trappc14, Togaram2, Pcm1, Ppm1l, Exoc8, Ccdc148, Ass1, Nit2, Ccdc40, Rreb1, Hmgn3, Cisd1, Ache, Tep1, Cpsf2,
Ppme1, Ubtd1, Taf9, Ccne1, Ppcdc, Dnaja3, Ciao3, Gtf2ird2, Frg2f1, Shroom3, Lsm11, Zdhhc13, Rlim, Garin5a, Tanc2, Slco3a1, Plk4, Rom1, Tmem65, Cenpe, Rpl7l1, Ttll4, Kbtbd11, Acsf3, Zfp111,
Sub1, Tbc1d2b, Ect2, Gm27029, Pip4p1, Arfgef2, Hycc2, Rprd2, Eif4h, Med26, Tsen54, Ddx41, Map3k2, Ctnna1, Sptbn4, Rpusd2, Rpl11, Ggh, Tango6, Spry4, Slc4a2, Cenpl, Ampd3, G3bp1, Tnpo2,
Aldh1a7, Cask, Ormdl3, Klhl8, Htatsf1, Gsto1, Jak1, Tbl2, Rhobtb1, Hmgcl, Fam161b, Coq3, Coro2a, Eif4e, Aar2, Stx19, Prkaca, Fbxo11, Utp25, Tceanc2, Tmprss4, Pole4, Xntrpc, Ankrd39, Zfp458,
Ripk4, Mei4, Stx12, Atrx, Nf2, Mettl1, Clstn3, Prdx3, Vps37c, Polr1c, Psmb10, Ddhd2, Tusc3, Rbbp8nl, Hmbox1, Proser1, Stxbp5, Atp2b1, Polr3b, Spop, Gls, Osbpl7, Bach2, Tbc1d17, Fbxo48,
Tnip1, Mllt6, Zfp462, Cgrrf1, Ap4m1, Nfs1, Zc3h12d, G3bp2, Noa1, Ubp1, Pik3r1, Adprh, Sgsm2, Uck1, Ppfia3, Rpap2, Scaf8, P2rx7, Srsf7, Zfp174, Slc10a6, Tle6, Atxn7l3, Myh7b, Msl2,
Rdh5, Gbp7, Zfp994, Zfp281, Jpt1, Rps6kb1, Dip2c, Adgrl2, Casq1, Nfyc, Aldh3a2, Camk2g, Smim1, Josd1, Myadml2, Gpd2, Ptch1, Rdh12, Zfp788, Incenp, Ankrd54, Slc25a42, Os9, Agtpbp1, Krcc1,
Ogt, Klhl9, Ppp1r15a, Ephx1, Kctd5, H2ac21, Armc9, Zfp27, Ccdc157, Osmr, Zkscan5, Usp18, Fancg, Stk25, Bcl2a1b, Ptpn6, Tle1, Ube2m, Gtpbp6, Hsdl1, Slc2a13, Gabrb1, Vipas39, Hinfp, Mmp15,
Npc1, Swi5, Dsp, Vbp1, Hibadh, Miga2, Sgcb, Cst8, Naa20, Nudt22, Napg, Syde2, Madd, Ptges2, Ift38, Col4a5, Erbb2, Ap2a1, Nt5dc3, H3-3a, Gskip, Oxsm, Prkar1b, Rbm34, Aup1,
Gmfg, Ift122, Gm21981, Odad1, Herc4, Poldip3, Rint1, Ttc17, Cct8, Tars3, Pcnt, Ccnl1, R3hdm1, Fndc7, Eif5a2, P3h1, Akap17b, Scgb1a1, Pak6, Vcf1, Sft2d1, Cdiptos, Il6ra, Fn3krp, Prex1,
Ctif, Kifc5b, Rin2, Txndc11, Tcn2, Edem3, Pals1, Clcn1, Ap3d1, Syngr4, Traf2, Myo9a, Zfp110, Foxk1, Lsm10, Pskh1, Nt5c2, Fkbp4, Get3, Lrpprc, Msmo1, Socs2, Acsl1, Tarbp2, Cdk17,
Zcchc3, Snx19, Ahsa1, Psmb2, Dhfr, Vrk1, Ppp1r14a, Dnajc21, Diaph1, Castor2, Zbtb7c, Tlk1, Icam1, Sh3bp5l, Timm10b, Rps27l, Mrpl37, Tent2, Rpf2, Baiap2, Tmem165, Rab3gap1, Tcerg1, Kctd21, Abr,
Slc26a9, Sympk, Qpctl, Plekha7, Rabgef1, Ehmt1, Maged1, Lactb, H2ac10, Rhoc, Isca1, Pxmp2, Ube2f, Pts, Abhd11, Zfp619, Rpl38, Ift20, Rora, Eapp, Lars1, Pitpna, Cdc14a, Mknk2, Dnal1,
Atp5mc1, Cpsf1, Prkcd, Cyp4f13, Prkar2a, Smarcc2, Phf1, Rpl7a, Ccl27a, Mien1, Bcl7a, Rbms3, Alg2, Dnajb4, Nbr1, Pcyox1l, Efemp2, Gbp2, Ambra1, G430095P16Rik, Ttn, Wwox, Rbm26, Fpgt, Trp53bp1,
Serpinb9, Fhad1, Rhbdd1, Yipf1, Wrn, Hyou1, Hdgf, Cystm1, Cdip1, Celf3, Erln, Zfp160, Slc25a29, Pawr, Slc35b4, Pitrm1, Fhip1b, Rnf225, Slc5a6, Atg101, Clasp1, Itga3, Fam43a, Igf1r, Mbtd1,
Aph1b, Emg1, Fbxl21, Zc3h4, Ift25, Arpc2, Fastk, Cfdp1, Jdp2, Garre1, Arpc5, Mlkl, Cdc42, Wwp2, Zfp120, Prdm13, Dld, Chchd2, Pole2, Cish, Cdh16, Ints4, Cep152, Ccng1, Aco1,
Kdg4, Gm21974, Rpl21, Zhx2, Tepsin, Ftl1, Cntln, Lig4, Ndufa12, Eloc, Katnb1, Glb1, Zfp93, Cep170b, Cnga3, Plekhm1, Coq10b, Lrch4, Arhgef12, Mindy2, Tmppe, Vcan, Ctbp1, Skp1, AA986860,
Anxa7, Zmat5, Mprip, Rab28, Tagln2, Srpk1, Mlec, Dennd1b, Septin9, Scnn1g, Hhex, Spaca6, Cdkl2, Rpl22l1, Ppp1r14d, Sacm1l, Socs3, Zfp358, Slc4a11, Tubb4b, Six5, Msh6, Pip4k2c, Pet117, Akt2,
Slc29a1, Ppp1r35, Zfp84, Pdlim5, Ciapin1, Mars1, Sike1, Hspa4, Disp2, Gm11627, Unc45a, Rab3d, Ptpn7, Cdc25a, Trim11, Plch2, Fmo1, Htra1, Slc20a1, Dusp10, Rdh10, Nol9, Snx21, Nrf1, Saxo6,
Pigv, Rchy1, Nfatc3, Acoxl, Foxo3, Nucb1, Saxo4, Rbm15b, Rgmb, Nabp2, Rfx2, Arhgef26, Amhr2, Plekhd1, Fam171a2, Ric8b, Cyb561a3, Wdr12, Dhx40, Rab25, Sidt2, Wdr93, Cenpu, Pierce2, Ppp2r3c,
Osbpl2, Ddx19a, AA474408, Foxa2, Gna12, Asap3, Cdipt, Tssc4, Kmt2b, Tnks2, Cope, Rpl5, Fbln5, Ube2i, Rfc4, Ascl4, Dnah6, Zfp324, Txndc5, Idnk, Atl3, Rps9, Clec16a, Kbtbd8, Atxn2l,
Rab2b, Nhsl1, Ercc2, Ccdc88a, Trp53, Tprg1l, Tmem43, Kxd1, Eftud2, Lhx6, Anapc5, Ccn2, Bag1, Zfp959, Lsr, Odad4, Cxcl1, Atf7, Zfp318, Rell1, Ctnnd1, Tmem38b, Tenm4, Arl4a, Oplah,
Pxmp4, St3gal2, Znfx1, Dtnb, Epb41, Chaf1b, Yes1, Med31, Ccdc57, Osbpl6, Vps13d, Lias, Ttc22, Myo18a, Rpl34, Abhd2, Hint1, Chmp7, Cavin2, Ssr1, Dhx34, Elp4, Ndufs8, Exph5, Muc1,
Cnot12, Tifa, Clu, Pigb, Zfp106, Zfp646, Cdt1, Plbd2, Mrps14, Eml3, Pak4, Hadha, Ccdc167, Cfap20, Aacs, Zfp236, Nes, Slc25a32, Amigo3, Gpr137c, Zfp94, Slc25a10, Pepd, Pwp1, Ice1,
Fchsd1, Chmp2a, Porcn, Chd3, H2bc21, Aldh7a1, 4930519G04Rik, Trib3, Api5, Pop5, Gli1, Cul4a, Tut1, Nub1, Msh3, Ap2a2, Lratd1, Ripor2, Dnm2, Luc7l3, Cd44, Slc29a2, Tmem183a, Ppp1r1b, Polr3a,
Nfil3, Fbxo46, Dnajb9, Hsd3b7, Kcnk13, H2az1, Echdc3, Fam117a, Gm10384, Rnmt, Parp2, Hemk2, Tceal9, Ablim1, B3gnt2, Ypel3, Hmgb1, Lmbrd2, Ints6l, U2af2, Vps11, Tmem126b, Zdhhc7, Zfp143, Fam110c,
Stx5a, Sepsecs, Pcyt1a, Ddit3, Ppef2, Hnrnpl, Chchd1, Arl2, Cc2d1a, Sox17, Fem1b, Crkl, Aqp5, Ghitm, Teddm2, Sertad1, Ncapg2, Hspa5, Chac1, Dusp13, Prkrip1, Galnt4, Acy1, Nelfa, Fancb,
Ngef, Fabp12, Socs5, Sprtn, Arhgap27, Dek, Pipox, Per1, Trappc2l, Timp3, Soat1, H2bc7, Dcun1d5, Cldn18, Zfp410, Etfrf1, Ten1, Rwdd4a, Zmynd11, Sphk2, Abcb10, Ncoa6, Sumo3, Gjb6, Kdelr3,
Fth1, Pced1a, Smg7, Sowaha, Nnt, Abhd4, Trib1, Camsap1, Rnf20, Kmt2e, Pde4d, Tbc1d31, Zfp658, Tmcc1, Zfand2b, Dnajb1, Tnfrsf26, Pbrm1, Ptbp1, Glyr1, Ash2l, Slc25a15, Scai, Ift80, H2ac4,
Ube2q2, Atosb, Igbp1, Lnx2, Nop9, Ift140, Pnpla8, Sdc4, Gpr155, Inafm1, Dennd3, Pxdc1, Pja2, Rpl27, Ube2e2, Plekha4, Enpep, Eif4enif1, Pabir2, Alg9, Dipk2a, Znhit1, Rin3, Ngdn, Cspp1,
Map4k4, Rbm48, H2ax, Zfp326, Ap1s3, Atp6v0a4, Afg1l, Depdc7, Get4, Atp8a1, Cln8, Crebzf, Ska3, Ndufaf8, Vgll4, Tbc1d7, Tor4a, Lrrc51, Atp10a, Ndc80, Rnls, Cys1, Ankrd50, Zcchc2, Bod1l,
Gstm6, Smim13, Cep20, Sugp2, Lbr, Arrb2, Id1, Wdr19, Zc3h14, C2cd2, B3gnt5, Trim28, Hspa14, Syt12, Smndc1, Zfp383, Ttc39a, Fam117b, Bcdin3d, Adamts17, Dnajc16, Arpc1a, Hnrnpdl, Elfn1, Sirt4,
Usp22, Metap1d, H2az2, Mrpl14, Cert1, Dusp1, Dync1h1, Klf13, Nck1, Stt3a, Nadsyn1, Dpf2, Ift57, Vldlr, Arglu1, Dusp11, Mettl5, Desi1, Aldh16a1, Mtr, Mpped2, Cep70, Pyurf, Zscan12, Zfp512,
Atp5f1b, Npat, Slc52a3, Pbx1, Rrp9, Map1a, Uggt2, Eps15l1, Adgrl1, Tmem42, Adss1, Tial1, Sppl2a, Usp8, Ndel1, Uevld, Map2k1, Purg, Rnf114, Tpra1, Mapda, Psme4, Usp5, B4galt3, Limd2,
Apba1, Cpt2, Rnh1, Ccdc71, Zfp710, Ppp2r5e, Efna4, Ttk, Ppp1r12a, Ptgs1, Mlf2, Spast, Anxa2, Snx8, Cdca3, Stk32c, Slc26a6, Ccdc120, Prkdc, Catspere2, Pax8, Esr1, Bmi1, Gpr160, Casp3,
Flnb, Fgd6, Rai1, Saysd1, Brd3, Pank2, E2f8, Mctp2, Sh3glb1, Kdsr, Gnptg, Nol11, Wdr41, Lpar3, Ccnd3, Mcm7, Mlxipl, Usf1, Cep83, Bcan, Myo1c, Mdp1, Fgfbp1, Noct, Gm49948,
Rbm33, Gm20708, Lamtor2, Pkd1, Wipf2, Plxnb1, Tysnd1, Ccdc68, Cdk13, Rnf213, Lmod1, Umps, Marf1, Bnip3, Proser2, Paxbp1, Ddx17, Colgalt1, Znhit3, Tmem175, Cbx1, Dennd2b, Tfip11, Epha7, Oaz1,
Simc1, Rab24, Spsb3, Erc1, Epha2, Greb1l, Rhpn2, Orm2, Egfr, Son, Cfap46, Il4i1, Map2, Syf2, Klf8, Rab26, Spns1, Pfkl, Gabpb1, Rpia, Pdlim2, Ppp2r3a, Cul4b, Zbtb43, Foxj1,
Agbl5, Sharpin, Tmc6, Wfs1, Kpna3, Senp1, Rspry1, Mrpl9, Ltn1, Polr3gl, Gnai3, Aldoa, Ptpdc1, Alg6, Ctsa, Cenpp, Brca1, Ppox, Ccdc90b, Ferry3, Zfpl1, Galns, Dph1, Ttll1, Spry1,
Ctnna3, Rbm12b2, Hsh2d, Sgk2, Ccnc, Mtus1, Snd1, Calr, Ipmk, Mcrip1, Kcmf1, Lix1l, Fam20c, Ahdc1, Map2k4, 1110004F10Rik, L2hgdh, Dcaf8, Tti2, Asphd1, Retreg3, Eml5, Slc38a10, Ccdc9, Rab17,
Vps37b, Llgl2, Napsa, Gm28778, Ap1ar, Fkbp10, Cryzl1, Hnrnph3, Ap5z1, Fignl1, Hykk, Tnk2, Echs1, Epn3, Nabp1, Zfp597, Dnai4, Nmral1, Nfe2l2, Rpl29, Lrrc41, Wdpcp, Ddx1, Zcchc8, Nuak2
